Organism: Homo sapiens
Source: miEAA, GO Annotations indirect mature

microRNAs (41):
- hsa-miR-8057
- hsa-miR-140-3p
- hsa-miR-676-5p
- hsa-miR-26b-5p
- hsa-miR-8055
- hsa-miR-6856-5p
- hsa-miR-181c-3p
- hsa-miR-590-3p
- hsa-miR-6758-5p
- hsa-miR-3649
- hsa-miR-1827
- hsa-miR-4485-5p
- hsa-miR-708-5p
- hsa-miR-6864-3p
- hsa-miR-3672
- hsa-miR-155-5p
- hsa-miR-6765-5p
- hsa-miR-661
- hsa-miR-6778-3p
- hsa-miR-24-3p
- hsa-miR-5002-3p
- hsa-miR-646
- hsa-miR-580-3p
- hsa-miR-1207-3p
- hsa-miR-193b-3p
- hsa-miR-4524a-3p
- hsa-miR-4783-3p
- hsa-miR-335-5p
- hsa-miR-28-5p
- hsa-miR-4775
- hsa-miR-4684-5p
- hsa-miR-1281
- hsa-miR-4662a-3p
- hsa-miR-6890-3p
- hsa-miR-7153-3p
- hsa-miR-4740-3p
- hsa-miR-1304-5p
- hsa-miR-3139
- hsa-miR-6872-3p
- hsa-miR-4284
- hsa-miR-3116

microRNA set: prenylated protein catabolic process (GO:0030327)
